Organism: Dictyostelium discoideum
Source: Gene Ontology annotations
Aspect: cellular component
Evidence codes: IDA direct assay

Genes annotated directly (5):
- arpC (actin related protein 3): located in, IDA PMID:11807934
- DDB_G0280015 (hypothetical protein): located in, IDA PMID:31216233
- dymA (dynamin like protein): colocalizes with, IDA PMID:9880338
- p17 (hypothetical protein): part of, IDA PMID:27187592
- rab7A (Rab GTPase): part of, IDA PMID:9243512

GO term: post-lysosomal vacuole
A membrane-bounded intracellular vesicle formed late in the endocytic pathway when the pH in the vacuole becomes neutral prior to exocytosis.
Identifier: GO:0032195
Synonyms: post-lysosome; postlysosome
Parent terms: is a vacuole; is a endocytic vesicle
